Organism: Rattus norvegicus
Source: miEAA, miRWalk GO mature

microRNAs (1):
rno-miR-1-3p

microRNA set: GO0006952 defense response
